cel-miR-72
Caenorhabditis elegans, TargetScan Worm 6.2

Method: predicted from conserved seed matches in 3' UTRs; 8mer sites are usually the strongest, then 7mer-m8 and 7mer-A1

Predicted targets with a conserved site (207):
aakg-2 abt-4 acl-1 acl-9 acy-1 acy-4 aff-1 ape-1 B0222.5 bre-3 bus-19 C01G6.4 C06C3.10 C08G9.2 C13F10.1 C16A3.2 C18C4.5 C31C9.7 C54E4.4 ccg-1 ced-2 ceh-14 clhm-1 cnp-2 coel-1
col-109 col-185 cpg-18 cup-2 cut-4 D2092.4 daam-1 daf-19 daf-5 dbd-5 dnj-20 dve-1 elo-3 elt-3 etr-1 exc-4 F11A10.5 F13H10.8 F14B8.5 F17E5.2 F26F12.3 F28B3.1 F36D4.5 F37B12.3 F45E1.1
F53B1.8 F54E4.3 F57B1.5 F59B10.4 famp-1 fmi-1 frh-1 frm-7 frpr-6 gex-2 gldi-7 gop-1 gsa-1 hex-5 hmbx-1 hmr-1 hsp-12.1 hst-3.2 hyl-2 idpc-5 idpp-15 ile-2 imp-3 inpp-5K K08E4.3
kcc-1 kel-1 kin-1 lam-2 lec-12 lelo-1 lias-1 lin-26 lnp-1 lron-11 lrp-2 M01B12.4 M01F1.4 M176.11 mab-31 madf-5 mafr-1 mai-1 man(9)-alpha-mannosidase marg-1 mbl-1 mboa-2 mcu-1 mdt-15 mdt-27
micu-3 mig-22 mig-39 mlck-1 mmab-1 mob-3 msi-1 mua-3 ngat-1 nhr-135 nhr-31 nhr-40 nhr-41 nhr-67 nhr-69 nlr-1 npp-10 npr-28 npr-6 nspb-10 nspb-11 nspb-8 nspb-9 ooc-3 par-3
pat-2 pcyt-2.1 pde-4 pdfr-1 pdpr-1 perm-5 pgk-1 phka-1 pqn-31 psme-4 ptc-3 pxf-1 R07A4.2 R07G3.8 R08A2.7 R08B4.3 rabi-1 raga-1 rbg-3 rei-2 rig-4 rskn-2 sax-2 scd-1 scp-1
scpl-1 sdn-1 sek-1 slc-17.8 slc-25A10 smp-1 sms-1 spk-1 spv-1 srlf-3 suox-1 sup-17 swt-7 syg-1 sym-2 syx-2 T04A8.7 T04C12.7 T05E7.4 T10H10.2 T19B10.5 T21D12.7 tag-340 tbc-10 tbc-12
tln-1 tmem-24 tmem-39 tol-1 tpi-1 tsp-17 ttn-1 ttr-53 txt-19 ubc-6 ufd-2 unc-129 unc-14 vav-1 vha-5 viln-1 vps-22 vps-25 vps-35 Y34B4A.7 Y37F4.8 Y47G6A.32 Y48G9A.9 Y64G10A.7 Y67D8A.1
Y73B3A.3 Y92H12A.2 zag-1 ZC21.9 zipt-13 ZK632.4 ztf-22
